nuclear pore localization
Caenorhabditis elegans, Gene Ontology annotations

Any process in which nuclear pores are transported to, or maintained in, a specific location.

Identifier: GO:0051664
Synonyms: establishment and maintenance of nuclear pore localization; nuclear pore localisation
Parent terms: is a nucleus organization; is a protein-containing complex localization; is a localization within membrane
Aspect: biological process
Evidence codes: IBA biological aspect of ancestor; IMP mutant phenotype

Genes annotated directly (3):
- ego-1 (RNA-directed RNA polymerase): involved in, IMP PMID:15911573
- lmn-1 (Lamin-1): involved in, IMP PMID:11071918; IBA
- npp-10 (Nuclear pore complex protein Nup98): involved in, IMP PMID:28122936

Genes annotated directly: involved in, IBA (11):
ifd-1, ifp-1, ifa-4, ifb-1, ifc-2, ifb-2, ifa-1, ifa-3, ifc-1, mua-6, ifd-2
